histoplasmosis
Xenopus tropicalis, Alliance of Genome Resources disease annotations

A primary systemic mycosis that results in systemic fungal infection, has material basis in Histoplasma capsulatum var capsulatum or has material basis in Histoplasma capsulatum var duboisii, transmitted by airborne spores and has symptom nonproductive cough, has symptom headache, has symptom loss of appetite and has symptom muscle pains.

Identifier: DOID:1731
Synonyms: histoplasmoses
Parent terms: is a primary systemic mycosis
Evidence codes: IEA electronic annotation

Associated genes (2):
- mhc1-uca (major histocompatibility complex, class 1, UC alpha chain): implicated via orthology, IEA based on HLA-B (Hsa)
- mhc1-uaa (major histocompatibility complex, class I, UA alpha chain): implicated via orthology, IEA based on HLA-B (Hsa)
